GO term: ribonuclease P RNA binding
Species: Candidozyma auris
Database: Gene Ontology annotations
Description: Binding to RNA subunit of ribonuclease P.
Identifier: GO:0033204
Synonyms: RNase P RNA binding
Parent terms: is a RNA binding
Aspect: molecular function
Evidence codes: IEA electronic annotation

Genes annotated directly (2):
- B9J08_004801: enables, IEA
- B9J08_004807: enables, IEA
